GOCC_NUCLEAR_UBIQUITIN_LIGASE_COMPLEX
Homo sapiens, MSigDB 2026.2.Hs, GO cellular component

nuclear ubiquitin ligase complex

Exact source: GO:0000152

Members (61):
ANAPC13, BCOR, BCORL1, MAD2L2, ANAPC10, BMI1, CDC23, CSNK2A1, PHC3, FZR1, UBE2C, CDC20, ANAPC7, BRCC3, RAD51, ANAPC11, RYBP, CBX4, CDC20B, CDC16, BABAM2, MAX, MGA, CDC26, YAF2,
PCGF6, SKP1, RING1, CDC27, CSNK2B, PCGF3, ANAPC5, E2F6, ANAPC4, CBX6, TFDP1, KDM2B, BRCA2, CBX8, BARD1, PHC1, SAMD11, ANAPC16, PCGF1, ANAPC2, BUB1B, AUTS2, PCGF5, UBE2S, SAMD7,
CBX2, PHC2, ANAPC15, L3MBTL2, BRCA1, ANAPC1, CBX7, CUL7, RNF2, PCGF2, CSNK2A2
